Organism: Candida dubliniensis CD36
Source: Gene Ontology annotations
Aspect: molecular function
Evidence codes: ISM sequence model

Genes annotated directly (1):
- tT(CGU)1: enables, ISM PMID:9023104

GO term: ACG codon-amino acid adaptor activity
A triplet codon-amino acid adaptor activity that recognizes an ACG codon.
Identifier: GO:0033440
Parent terms: is a triplet codon-amino acid adaptor activity
